Organism: Macaca mulatta
Source: Gene Ontology annotations
Aspect: cellular component
Evidence codes: IEA electronic annotation

Genes annotated directly (2):
- RAD51 (RAD51 recombinase): is active in, IEA
- NEFL (neurofilament light chain): is active in, IEA

GO term: presynaptic intermediate filament cytoskeleton
The intermediate filament cytoskeleton that is part of a presynapse.
Identifier: GO:0099182
Parent terms: is a intermediate filament cytoskeleton; is a presynaptic cytoskeleton
